# aids

Organism: Homo sapiens
Source: Harmonizome dataset GAD Gene-Disease Associations
Set type: disease
Association: gene-disease associations curated from genetic association studies
Measurement: genetic association by data aggregation from genome-wide association and other genetic association studies

A Human immunodeficiency virus infectious disease that results_in reduction in the numbers of CD4-bearing helper T cells below 200 per µL of blood or 14% of all lymphocytes thereby rendering the subject highly vulnerable to life-threatening infections and cancers, has_material_basis_in Human immunodeficiency virus 1 or has_material_basis_in Human immunodeficiency virus 2, which are transmitted_by sexual contact, transmitted_by transfer of blood, semen, vaginal fluid, pre-ejaculate, or breast milk, transmitted_by congenital method, and transmitted_by contaminated needles. Opportunistic infections are common in people with AIDS. (Human Disease Ontology, DOID_635)

Genes (8):
- PISD (phosphatidylserine decarboxylase)
- CCR5 (C-C motif chemokine receptor 5)
- SOX5 (SRY-box transcription factor 5)
- RXRG (retinoid X receptor gamma)
- CCR2 (C-C motif chemokine receptor 2)
- CXCL12 (C-X-C motif chemokine ligand 12)
- TGFBRAP1 (transforming growth factor beta receptor associated protein 1)
- HLA-B (major histocompatibility complex, class I, B)
